# r1 part of dorsal parvicellular reticular formation

Organism: Mus musculus (genes given as human orthologs)
Source: Harmonizome dataset Allen Brain Atlas Adult Mouse Brain Tissue Gene Expression Profiles
Set type: tissue
Association: gene-tissue associations by differential expression of gene across tissues
Measurement: gene expression by in situ hybridization

High expression (374):
UPP2 CRYGN RHBDD3 GMPPB ZNF689 KLK10 TMEM86B SCG5 PARD3B AP4E1 LPCAT2 CERS1 RPGRIP1L RUNX2 ZNF449 RWDD1 GPR39 TRAPPC1 WTAP CALR MUC5B MAOA VSX1 GBP2 NSD2
SESN2 SIMC1 HIBCH ACHE NCF1 CYREN CXXC4 RBAK POLG2 ESRP2 C5orf63 SCAMP1 CEP250 TRIM36 PTH POLH GEMIN8 CEP295 LYG2 NEUROD4 TRIM14 UBE2U GIP RNF113A BTBD2
MOB1B CDX4 ZNF274 GAL3ST1 WDR59 XKR6 RPP30 PPP1R3G GHRL AKTIP FITM2 TSKS SCGB3A1 NOP14 SAMM50 DIAPH1 IPO8 ITSN2 SLC37A4 CTCF TPD52L3 DDX10 TMCO6 SAXO6 RPS18
TIMM9 ZFP30 PARD6A VGLL2 DNM2 NICN1 IGSF10 ZDHHC1 CDV3 LYRM1 WWOX RAB3GAP1 PFKFB2 ATP9A TENT4A SOCS5 MOGS DTX3L ZCCHC2 KLHL6 SUPV3L1 RRN3 CPA2 PHTF1 TRADD
CFAP70 EEF1AKMT2 FLYWCH1 ITGA9 HCCS PLAU FIRRM TTC33 GPI TXNRD1 NAXE RPL13A COXFA4L2 FGD1 TIMM10 ETFBKMT LRRC75B PRR14L FTMT NOL9 FARSA KRT34 LOC101928991 ALG14 MUTYH
SMCO2 PABPC1L POMT1 CHCHD7 ABCA1 BET1L VAT1L MAGEA11 ARHGEF18 SEM1 RGP1 GZMH HDDC2 NIPBL LRRC26 EIF1AX CCDC87 TMEM102 FMC1 SLC6A2 HARS1 BRIX1 LRRC24 TMC2 TCHP
SARNP PGM3 KATNIP EP400 DCAF15 CMC1 EDN1 MMS22L NUP210L CFAP57 TSLIG1 ITGB1BP2 FAM78A IDI1 TRAPPC12 STAR SFTPC NFAT5 PRPF8 ALKBH6 ARL14EPL FEN1 RADX PIDD1 WDR44
EPC2 SLC29A2 CCDC9B CD2AP SNRPD1 ING3 SMIM1 G3BP2 UBR1 RSL1D1 BEST1 DOK3 EXOC2 HSDL1 ANKRD9 MPHOSPH9 KLF14 SHCBP1 ATP6V1G3 NFKBIB KIF6 IRX3 RBM41 PPP3R2 SLC7A6
CFAP184 GALNT7 FCHSD2 CREBL2 NIPAL1 MYO6 NFATC2 ARMCX1 MEA1 ORC5 USP6NL CLCN6 ZNF526 GNAT1 CCT8L2 CENPC DPM2 RPAIN SAP30L GTF2A1L CASK MAP7D2 TNK2 CEP290 PRICKLE3
UFD1 PGAP4 KCNRG IGDCC3 NT5C3B EIF4E VIRMA C8orf58 PPL BCL2L13 NABP1 PDRG1 MTIF3 RICTOR NCBP3 GKN1 PCGF5 NXPH4 RUFY1 NECTIN4 NINJ1 GABPB1 SPIRE2 KCNG2 SMIM19
SPIN1 BCHE TEX26 RUVBL2 C8orf82 TSPAN12 NQO2 CTSW PHIP ZFP62 TECTA ABCA6 SPDEF ZGRF1 CXCR3 ARHGAP15 FSAF1 XAF1 COQ10A VPS41 PPIG EDEM3 MRM1 MAEA ZNF367
NOG TXNL4A SELE PLPP4 L3MBTL4 CLIC3 MSANTD1 SULT2B1 REG3A ST13 ABCC10 ZIK1 FYB2 FAT1 TRAF1 REL DHRS1 AP1AR MRPL41 GOLIM4 TOP1MT CAPZB TIMM8A TEX35 ZWINT
PROSER1 ANO10 SPX SAXO5 PIAS4 MRPL16 CPEB3 DAB2 GANC RAF1 APOBEC2 RPF1 SYT3 NIF3L1 PPP3CC RMP64 MIEN1 CLCA4 PIM2 CCDC198 AP5Z1 GPSM1 LZTS2 PDCD2 DDX51
CAND1 SKP1 POM121L2 CPNE3 LHX4 KLHL38 CCDC110 C17orf67 NOP10 ZNF235 ASB10 GORAB TIMP2 FCHSD1 CPM CALCB ARL4C CAD BEGAIN FKBP11 C9orf72 ORC1 NME1 CACYBP WDR7
IRAK1BP1 NT5C1A NDUFB4 TGM1 TNKS RBM12 SMARCAL1 ADAMTS3 RNASEH2C CCDC191 TMX4 NECAP1 S100A14 C8A SMC2 PRIMPOL GPR107 PHF1 WDFY2 SLC22A16 MSMO1 APOH GLIS2 RAC3

Low expression (290):
PKP4, DNAH2, CRIP1, KCNH6, GP6, CD46, PNRC2, WBP2NL, RAMP2, UNG, FJX1, CCDC134, NPY2R, BPIFB4, LTF, DAPP1, FZD2, ERCC8, TNFAIP2, OR2V2, ULBP1, RFX3, LRR1, ARSK, SLC35D4,
CRABP2, PRR9, PPEF2, IFI35, MPZL3, HYAL1, CLEC4G, ABL2, RNF169, IL34, TFAP2D, WNT5A, ITGA1, GSTM1, GNGT1, SPIC, MYOM3, IFT56, ZDHHC23, COMMD3-BMI1, FOSL1, ARID5A, TRIB3, TLR9, KDM6A,
H4C16, STOML3, FZD4, GPX8, NAGA, EMP3, RAG1, WDR74, OR4C45, SETBP1, CCT6B, RBPMS, TICAM1, UQCRQ, NR4A1, SLFNL1, KDM8, CD19, IL13RA1, TMEM258, PKN2, WDR86, CCDC117, TTLL6, PLCB3,
RNF2, C12orf56, HK3, ARPP19, MYOD1, CNTLN, DENND10, C10orf62, C1QB, TMEM144, RFC4, NEURL4, LRRC38, SLC35D1, AP3B1, VWA3A, PRR14, DHX33, SEC16A, TCEAL7, GABPB2, SLC6A6, TAF7L, TNFSF8, FAM161A,
ZNF579, MED7, CIMIP6, WIPF1, CNOT8, CLCC1, PRPH2, STON1, ZSWIM3, SH3YL1, SVBP, SLC44A4, LAMA4, DAPK2, COL8A1, RBBP8, SLC25A35, PHF7, SMAGP, TREM1, FSD2, GPC6, POGLUT2, UCP1, RHOBTB2,
KDF1, FOXD1, ZC3H12B, FXYD1, OR6A2, LPAR5, SEBOX, TMEM171, GPR4, OR56A4, SLTM, XRCC4, TMEM38A, TCFL5, TRIML1, EFCAB11, TNFSF13, SLCO6A1, NUPR1, CD109, PAG1, RGL3, RNASE2, OR10W1, SHMT1,
CHIA, OR10S1, AP5B1, CEP112, GTF2A2, UBTD2, GPR15, TXN2, PRG2, NFATC2IP, CIMIP2B, SCUBE3, FOXL1, CENPK, SECTM1, C1D, NFIA, SCN7A, ADORA3, CTSS, CLDN7, AQP5, HECA, KRT6B, CASP7,
MRPS31, CLRN1, SCGB3A2, MC3R, SLC6A3, CD320, OIP5, AEBP1, CABP2, ANXA13, OTULINL, CHRNE, EFCAB6, DNALI1, DPH6, NCOR1, DNAAF6, CADM2, SPACA1, MFSD2B, PRPF38B, TNFSF18, CSHL1, SLC25A44, SPNS3,
XYLT2, SLPI, MCM6, TNFRSF19, GNG12, DMBT1, TTLL4, MPZL2, CNOT6L, PYGM, BSPRY, OCIAD2, BMP4, CTXN2, HACD4, XRCC2, DUSP2, AADAC, WDSUB1, ADGRD1, C19orf25, KIF4A, PRF1, APEX2, GPX7,
TWSG1, COL8A2, RPP21, CCDC180, VKORC1, UNK, USP18, ZPLD1, AKT2, POU4F3, AXL, MUSK, LRIT1, IBA57, CD80, RHBDF1, APOLD1, SLFN5, LRRC42, TOR4A, TMEM196, FAM124A, TERB1, RTN4RL1, HLF,
SBK3, SLC9A5, SSH2, C1QTNF2, GPATCH8, RNF186, AXDND1, MYCBPAP, AP1S3, MPL, HPX, ABI1, FCGR2B, RRAS2, LCN10, ZNF616, GJB2, BACH2, OR6K2, TRIM6-TRIM34, CNDP1, ANKRD28, GTF2H1, BCL2A1, CLPX,
FSHR, SPTB, RNF144A, SLC6A19, PCGF1, CRYZ, MAML3, PROX1, MRPL11, LLGL2, MTBP, CCDC71L, GPR161, STAB1, GALNT14
